# muscle contraction

Organism: Xenopus tropicalis
Source: Gene Ontology annotations
Aspect: biological process
Evidence codes: IBA biological aspect of ancestor; IEA electronic annotation

A process in which force is generated within muscle tissue, resulting in a change in muscle geometry. Force generation involves a chemo-mechanical energy conversion step that is carried out by the actin/myosin complex activity, which generates force through ATP hydrolysis.

Genes annotated directly (2):
- ttn (titin): acts upstream of or within, IEA
- cald1 (caldesmon 1): acts upstream of or within, IEA

Genes annotated directly: involved in, IBA (16):
myh7 LOC100493121 tpm4 snx25 tpm3 tpm2 MGC76092 myh3 myh13 tpm1 LOC100495212 lmod3 tmod3 tmod2 LOC100495065 lmod2

Further genes annotated to more specific terms (48):
bdkrb2 chrna1 chrnb1 chrnd chrne chrng csrp3 edn1 edn2 edn3 htr1d htr2b htr7 htr7l kcne1 LOC100485637 LOC100496654 myl2 myl3 myl4 mylk2 ptger3 rock2 scn1a scn1b
scn2a scn2b scn3a scn3b scn4a scn4b scn5a scn8a snta1 stac stac2 stac3 sulf1 sulf2 synm tcap tnni1 tnni1.2 tnni2 tnni3 tnnt1 tnnt2 tnnt3

Identifier: GO:0006936
Parent terms: is a muscle system process
Child terms with annotated genes: smooth muscle contraction (12); striated muscle contraction (36); muscle filament sliding (1)
